microRNA set: mir-1258
Organism: Homo sapiens
Source: miEAA, miRBase Family precursor

microRNAs (1):
- hsa-mir-1258
